Organism: Homo sapiens
Source: GeneSigDB
Tissue: Lung
Study organism: Human
Platform: Custom cDNA Array
Source paper: PMID 16007138, Table1a1

Genes (12):
- CDCA5 (cell division cycle associated 5)
- DSC3 (desmocollin 3)
- DSG3 (desmoglein 3)
- KRT14 (keratin 14)
- KRT5 (keratin 5)
- NECTIN1 (nectin cell adhesion molecule 1)
- OSGEP (O-sialoglycoprotein endopeptidase)
- PSMA8 (proteasome 20S subunit alpha 8)
- SFN (stratifin)
- SLC2A1 (solute carrier family 2 member 1)
- TOP2A (DNA topoisomerase II alpha)
- TPX2 (TPX2 microtubule nucleation factor)

Signature: Lung_Inamura05_15genes_UpRegulated
Table 1a. The top 15 of upregulated genes in SCCs as calculated using the ANOVA statistic  P-values were calculated using Welch's ANOVA (Bonferoni correction  P=0.05) between SCC  AD  and normal lung samples. ESTs are not included
